Relations of Homo sapiens AQP7P3 in curated interaction databases, through Pathway Commons

AQP7P3 interacts with BRCA2 (BioGRID) [PMID 27433848].